# K562

Organism: Homo sapiens
Source: Harmonizome dataset CCLE Cell Line Gene Mutation Profiles
Set type: cell line
Association: gene-cell line associations by mutation of gene in cell line
Measurement: gene mutation by hybrid capture sequencing

Human chronic myeloid leukemia in blast crisis established from the pleural effusion of a 53-year-old woman with chronic myeloid leukemia (CML) in blast crisis in 1970. (BRENDA Tissue and Enzyme Source Ontology, BTO_0000664)

Genes (104):
- JUND (JunD proto-oncogene, AP-1 transcription factor subunit)
- CTBP2 (C-terminal binding protein 2)
- PRKCB (protein kinase C beta)
- IL21R (interleukin 21 receptor)
- CDC42BPG (CDC42 binding protein kinase gamma)
- PNCK (pregnancy up-regulated nonubiquitous CaM kinase)
- ZNF608 (zinc finger protein 608)
- TP53 (tumor protein p53)
- MYO18B (myosin XVIIIB)
- TRRAP (transformation/transcription domain associated protein)
- EPHA6 (EPH receptor A6)
- CSMD3 (CUB and Sushi multiple domains 3)
- GCK (glucokinase)
- NPAP1 (nuclear pore associated protein 1)
- MAP3K2 (mitogen-activated protein kinase kinase kinase 2)
- CREB3L2 (cAMP responsive element binding protein 3 like 2)
- CIT (citron rho-interacting serine/threonine kinase)
- AKAP12 (A-kinase anchoring protein 12)
- ALPK2 (alpha kinase 2)
- NCOA3 (nuclear receptor coactivator 3)
- PTK6 (protein tyrosine kinase 6)
- ADAM28 (ADAM metallopeptidase domain 28)
- DST (dystonin)
- CHD5 (chromodomain helicase DNA binding protein 5)
- TRPM6 (transient receptor potential cation channel subfamily M member 6)
- ADAM22 (ADAM metallopeptidase domain 22)
- RPS6KA4 (ribosomal protein S6 kinase A4)
- MYT1 (myelin transcription factor 1)
- RPS6KL1 (ribosomal protein S6 kinase like 1)
- MAP4K5 (mitogen-activated protein kinase kinase kinase kinase 5)
- TRIM33 (tripartite motif containing 33)
- HOXD11 (homeobox D11)
- ZNF668 (zinc finger protein 668)
- MAP3K1 (mitogen-activated protein kinase kinase kinase 1)
- MN1 (MN1 proto-oncogene, transcriptional regulator)
- ITGB4 (integrin subunit beta 4)
- LRRC7 (leucine rich repeat containing 7)
- BRSK2 (BR serine/threonine kinase 2)
- KAT6A (lysine acetyltransferase 6A)
- SIRAL2 (SIR2 antiphage like 2)
- FLI1 (Fli-1 proto-oncogene, ETS transcription factor)
- SOX10 (SRY-box transcription factor 10)
- P4HB (prolyl 4-hydroxylase subunit beta)
- FZD1 (frizzled class receptor 1)
- ITPR2 (inositol 1,4,5-trisphosphate receptor type 2)
- PML (PML nuclear body scaffold)
- DNAH8 (dynein axonemal heavy chain 8)
- ASPH (aspartate beta-hydroxylase)
- PDGFRA (platelet derived growth factor receptor alpha)
- CLTCL1 (clathrin heavy chain like 1)
- CXCL12 (C-X-C motif chemokine ligand 12)
- OBSCN (obscurin, cytoskeletal calmodulin and titin-interacting RhoGEF)
- TIAM1 (TIAM Rac1 associated GEF 1)
- TNRC6B (trinucleotide repeat containing adaptor 6B)
- NEK11 (NIMA related kinase 11)
- CHD1 (chromodomain helicase DNA binding protein 1)
- MTMR11 (myotubularin related protein 11)
- ADGRG4 (adhesion G protein-coupled receptor G4)
- PRKDC (protein kinase, DNA-activated, catalytic subunit)
- HOXA9 (homeobox A9)
- CBL (Cbl proto-oncogene)
- AKT3 (AKT serine/threonine kinase 3)
- MAPKBP1 (mitogen-activated protein kinase binding protein 1)
- ROS1 (ROS proto-oncogene 1, receptor tyrosine kinase)
- BRDT (bromodomain testis associated)
- ILK (integrin linked kinase)
- CDH2 (cadherin 2)
- NCOA4 (nuclear receptor coactivator 4)
- KLK7 (kallikrein related peptidase 7)
- ETV1 (ETS variant transcription factor 1)
- ITGB6 (integrin subunit beta 6)
- TSC2 (TSC complex subunit 2)
- HDLBP (high density lipoprotein binding protein)
- TEC (tec protein tyrosine kinase)
- MSH3 (mutS homolog 3)
- VEGFC (vascular endothelial growth factor C)
- NSD2 (nuclear receptor binding SET domain protein 2)
- ROR1 (ROR family WNT receptor 1)
- FGFR3 (fibroblast growth factor receptor 3)
- DYRK1A (dual specificity tyrosine phosphorylation regulated kinase 1A)
- STK10 (serine/threonine kinase 10)
- TACC3 (transforming acidic coiled-coil containing protein 3)
- RIMS2 (regulating synaptic membrane exocytosis 2)
- NOTCH1 (notch receptor 1)
- SIK1 (salt inducible kinase 1)
- NR1H2 (nuclear receptor subfamily 1 group H member 2)
- RECQL4 (RecQ like helicase 4)
- SLCO4A1 (solute carrier organic anion transporter family member 4A1)
- HDAC8 (histone deacetylase 8)
- AAK1 (AP2 associated kinase 1)
- LSP1 (lymphocyte specific protein 1)
- STK31 (serine/threonine kinase 31)
- RARB (retinoic acid receptor beta)
- MAML3 (mastermind like transcriptional coactivator 3)
- TTN (titin)
- TNFRSF9 (TNF receptor superfamily member 9)
- GRIA3 (glutamate ionotropic receptor AMPA type subunit 3)
- MAF (MAF bZIP transcription factor)
- NEK3 (NIMA related kinase 3)
- NCAM1 (neural cell adhesion molecule 1)
- MAP3K14 (mitogen-activated protein kinase kinase kinase 14)
- PTK7 (protein tyrosine kinase 7 (inactive))
- HNF1A (HNF1 homeobox A)
- EIF3A (eukaryotic translation initiation factor 3 subunit A)
